Organism: Homo sapiens
Source: ChEA3 tissue library, pancreas
Content: genes co-expressed with the factor in samples of this tissue

Co-expressed genes (300):
B4GALT2, TLNRD1, NHSL3, TRIM28, PTBP1, ZNF768, ZBTB45, MEX3D, WIZ, CDR2L, CDC42EP1, ZNF628, AP5B1, DDX54, SACK1H, ZNF787, TRAF7, PEX10, AKT1, CENPB, RNF40, CPTP, TMEM250, GALNT2, ARHGEF18,
ZNF672, ZNF574, PEX14, CLDN23, CHERP, NELFB, RTN4R, SCAF1, UPF1, SHB, NACC1, CANT1, PWWP2B, STRN4, TTYH3, EHD4, SEPTIN9, PATZ1, PAK4, NR2F6, ZNF282, RAVER1, RPTOR, MIDN, MLLT1,
SLC4A2, PPP1R26, ORAI1, SLC25A10, KLF16, HPS6, WDR24, SLC39A1, LRP10, TMEM102, MAP7D1, BCL9L, ST14, ABTB2, NECTIN2, GGN, PSMD3, PHETA1, POLG, RANGAP1, CAPN1, PGAP6, RPUSD1, RAB43, SH3GL1,
PRKCSH, PPP6R1, PRMT2IP, NCLN, B3GNT7, AGRN, JUP, RIPK4, HCFC1, MMP15, PAQR4, SAMD1, MAZ, LSR, ATAD3A, ARHGAP39, TMEM129, ZNF865, TBL3, SETD1A, GPR39, SPINT1, PFKP, ZNF777, CASKIN2,
TMEM132A, ATXN7L3, EPN1, KHSRP, CCDC85C, CARD10, RHPN2, RPS6KA4, MBOAT7, ARHGDIA, EPHB4, ERF, TSPAN15, NIBAN2, ZNF687, SCRIB, MGAT1, APH1A, QSOX1, CNPPD1, TCF3, RNF44, RBM42, MYO1C, BAG6,
ZNF598, FIZ1, KIAA2013, ZNF219, FLII, CBX4, REPIN1, GMEB2, TPRN, TIGD5, DGCR2, TAB1, ESRRA, FGFRL1, DAB2IP, DPP3, CLDN4, RPAP1, FBXL14, MED16, CIC, SLC27A4, SNX33, DBNDD1, SKI,
TMEM184B, RAB35, FUT4, U2AF2, DAG1, ZBTB45P2, ACTG1, BCAR1, SCYL1, SOX9, ZBTB45P1, ATP13A2, MGAT4B, B3GALT6, HNRNPL, FBXL19, GIPC1, SLC16A13, SDF4, PKP3, DVL1, MEN1, ZNF512B, TTLL12, SPINDOC,
FBRS, C19orf47, EIF4G1, PELP1, ANKRD9, PHRF1, CYFIP1, NXN, PRSS8, SIX5, CCNJL, GJD3, OVOL1, DVL2, CAMSAP3, SART1, MAP1S, DNAAF5, NTN3, NLRX1, SHANK2, TBC1D10B, MBD3, GUCD1, INTS1,
ZNF408, BUB1B-PAK6, DACT2, EPN3, CDIPT, PRAG1, ACTN4, SCAMP4, ATG9A, ZNF213, RBM14, EPHA2, LIMK1, CDC42EP4, SACK1G, SLC25A22, MAP3K11, CLSTN1, MOGS, NADK, ZC3H7B, PRR15, PTPN23, PLEKHG6, ACTL10,
CNOT12, VPS51, RELA, TMEM201, AXIN1, SGTA, PEDS1-UBE2V1, ITPK1, CDAN1, RAI1, TMEM51, HNRNPA0, AP2A1, PPAN-P2RY11, PYCR1, DHX37, DNAJC5, KLC2, INAVA, VPS37B, POLD1, CLN6, CORO1B, ALG12, ZNF646,
SLC35A2, RP11-958N24.1, ZDHHC5, TRAF4, METRNL, EFNA2, ZNF710, GCN1, CHMP1A, EPHB2, FASN, MAN2B1, MARK2, DYRK1B, ZNF837, GPT2, BOK, LASP1, SLC10A3, PITPNM1, SLC2A1, SLC52A3, MTCL1, TAOK2, PPP2R1A,
SMPD4, ANKS6, BCL2L1, CCDC97, JPT2, AJUBA, EHD1, MARCKSL1, PRR5-ARHGAP8, PVR, SOX12, CLUH, NCDN, HACL2, SYNGR2, ABHD17C, TAS1R3, ZNF696, EEF2, CBARP, C11orf24, UBQLN4, KLF5, THEM6, CDC42EP2

Transcription factor: ZBTB42 (zinc finger and BTB domain containing 42)
